Lymphotoxin-alpha (LTA)
Therapeutic Target Database, clinical trial target

Gene: LTA
Synonyms: Tumor necrosis factor ligand superfamily member 1; TNFSF1; TNFB; TNF-beta; LT-alpha
Class: Cytokine: tumor necrosis factor
Function: In its heterotrimeric form with LTB binds to TNFRSF3/LTBR. Lymphotoxin is produced by lymphocytes and is cytotoxic for a wide range of tumor cells in vitro and in vivo. Cytokine that in its homotrimeric form binds to TNFRSF1A/TNFR1, TNFRSF1B/TNFBR and TNFRSF14/HVEM.

Drugs by highest clinical status
Phase 2: Anti-LT alpha
